Organism: Candida albicans SC5314
Source: Gene Ontology annotations
Aspect: molecular function
Evidence codes: IEA electronic annotation

Genes annotated directly (1):
- CAALFM_C110920WA (transcription factor TFIIIC subunit): enables, IEA

GO term: tDNA binding
Binding to DNA sequences encoding transfer RNA.
Identifier: GO:0071443
Parent terms: is a sequence-specific double-stranded DNA binding
